# atrial septum secundum morphogenesis

Organism: Macaca mulatta
Source: Gene Ontology annotations
Aspect: biological process
Evidence codes: IEA electronic annotation

The process in which anatomical structure of an atrial septum secundum is generated and organized.

Genes annotated directly (1):
- GATA4 (GATA binding protein 4): involved in, IEA

Identifier: GO:0003290
Parent terms: is a atrial septum morphogenesis; part of septum secundum development
